Transcription factor: NANOGP8 (Nanog homeobox retrogene P8)
Species: Homo sapiens
Database: ChEA3 tissue library, prostate
Content: genes co-expressed with the factor in samples of this tissue

Co-expressed genes (300):
TRAJ22, C12orf71, RPS3AP42, MRPL57P8, TRAJ25, RP11-788M5.3, RP11-393I23.3, RP11-388E23.3, RP11-747E23.1, RP11-528M18.3, RP11-242C24.3, PPIAP6, WBP1LP7, RP11-467D10.2, RP11-86K22.1, IGHVII-74-1, TRAJ48, AC013286.1, AP000647.3, NMNAT1P1, RP11-166B2.9, RP11-680G24.7, RP11-958N24.4, RP11-562A8.1, GOLGA8VP,
RP11-925D8.1, MTND5P33, TRAV4, OR11H4, RP3-419C19.2, NDUFB8P1, RPL21P136, AC110602.1, RP11-740D6.3, RP11-69H7.4, HMGN1P24, GPR84, TRAV19, RP11-1042B17.4, GS1-410F4.5, MCRIP2P2, RP5-837O21.8, TRAJ26, TPSG1, AC006328.1, AC012005.2, RP13-672B3.5, NDUFB11P1, FAM181A, RP11-119F7.6,
RP11-820K3.4, ABC8-43014700C16.1, MMP21, ARPC3P1, RP1-196A12.1, RP11-843B15.3, OR10AD1, FTLP18, ZNF123P, TRAV38-1, TRAJ52, RP11-395N6.4, RP11-145A3.4, RPL7AP2, SCML2P2, RP11-49P4.7, RP11-404F10.5, RP11-351N4.4, ADAMTS7P3, RP11-697N18.2, RPL27P12, RP11-432I13.5, RP11-611O2.6, EIF5A2P1, RP11-129B9.2,
RP11-972P1.8, MT1HL1, RBMS2P1, RP11-19J5.1, RPS26P56, RP11-175G14.2, RP11-59H7.1, NDUFA3P6, RP5-1024G6.9, RP11-579D7.8, RP11-1006G14.5, OR51A2, RP11-1110J8.1, RP11-340C20.3, OSBPL9P5, RP11-1029F8.1, NMTRQ-TTG12-1, RP11-252A24.8, RP11-673D15.8, RP11-589M4.4, RP11-670N15.2, RP11-359M6.2, RP11-349G13.3, UBL5P4, CMTM5,
AP000654.5, RP11-203M5.6, DPPA5P4, CTF2P, RP11-476I15.6, OR8S21P, RP11-295D4.7, RPS20P33, BOLA3P1, C16orf90, RP11-123C21.3, GAMTP2, BTG1P1, PIGHP1, OR5BJ1P, RP11-59H1.1, RPL17P35, OR10G1P, RP11-266L9.6, RPL17P40, RP11-819M15.1, SNX29P1, POM121L13P, CYCSP2, RP3-461F17.2,
RP11-64K10.1, RPL21P109, SPRR2B, RP11-123C21.2, RP11-375N9.2, OR56B3P, DHRS4L1, SRMP2, RP3-419C19.3, MZT1P1, RP4-799P18.5, HSPE1P18, RP6-127F18.2, CICP17, RP11-368J22.2, HNRNPA1P50, CNMD, RP11-338C15.2, PGPEP1L, RP11-438N5.2, RPL12P7, OR52B1P, RPS23P6, REC114, PRB4,
NANOGP7, CCDC70, TRAJ42, KDM4E, HNRNPA1P39, ASB9P1, ARF4P4, RPL34P23, HBZP1, RPL13P4, RP11-666O2.1, PCNPP1, LA16C-306E5.1, CTD-2576D5.3, RP11-1012A1.10, MUC2, PSMA3P1, AP000925.2, OR7E2P, NANOGNBP2, RP11-167P22.4, CYCSP38, RP11-710M11.1, RPSAP51, RP11-185O21.1,
RP11-334E6.4, RPS20P31, MFAP1P1, HSPB2-C11orf52, OR55B1P, RP11-114N19.5, RP11-793H13.12, CLCP2, AMMECR1LP1, NDUFS5P3, RP11-74K11.1, RP11-697E2.9, RP11-295B17.6, TRAJ6, RP11-45P22.2, AC138649.1, OR7M1P, LRRC74A, DNM1P34, RP11-831F12.4, OR52E3P, PWWP2AP1, TRAJ3, RP11-1033H12.3, RP11-408I18.9,
MKNK2P1, RP4-612C19.1, RP11-748H22.2, RPL21P1, RPS20P32, CFL1P8, CYCSP5, RP11-120K18.3, HNRNPA1P5, TEX29, PDLIM1P1, RP11-1017G21.3, RP11-172C16.5, NDUFA3P4, DUSP8P2, HNRNPA1P45, NANOGP4, SLC9A7P1, SNRPGP20, GZMH, PHB1P13, TRAJ29, POU5F1P3, RP4-687K1.2, RP11-47G11.2,
OR6J1, RPS10P21, FAM231C, MRPS36P4, CTAGE3P, RP11-274J7.3, RP11-325L12.3, RP11-253I19.4, CTAGE10P, RP11-173A8.2, PTGDR, RP11-475D10.5, C1QTNF4, TAS2R46, DSCAML1, RPL23AP70, MTND4P1, CTD-2540L5.9, COX4I1P1, EPYC, RPL7P36, RP11-680L20.1, TEX26, UBE2NP1, RP11-109N23.5,
RP11-665C16.1, RP11-75L1.2, OR51L1, MYRFL, PRH2, XXBAC-BPG541D20.6, AP000641.1, XXBAC-BCX360G3.2, XXBAC-BPG554J19.2, RP11-407N8.4, UMOD, NEFMP1, KNOP1P2, CYCSP29, PPP1R26P1, SCGB1C1, HNRNPA1P31, TECTA, FAM186B, AQP8, RP11-56M3.1, ATP5PBP5, SERTM1, RP11-205A8.3, RP11-956A19.1,
TRAV8-6, SIX6, ELOBP4, KRT19P4, ARF1P2, RPL18P10, RPS26P52, RP11-644F5.12, RP11-386M24.1, RP11-813P10.1, RP3-405J10.2, DTX1, RP11-54J7.2, CTD-2313J17.3, GAPDHP61, NHERF4, RP11-211A18.2, TMEM72, OR52L1, GOLGA8K, PPP1R2P10, CAP2P1, RP11-654E17.2, GOLGA8Q, RP1-261D10.1
